GO term: cellular response to hydrogen peroxide
Species: Sus scrofa
Database: Gene Ontology annotations
Description: Any process that results in a change in state or activity of a cell (in terms of movement, secretion, enzyme production, gene expression, etc.) as a result of a hydrogen peroxide (H2O2) stimulus.
Identifier: GO:0070301
Parent terms: is a cellular response to reactive oxygen species; is a response to hydrogen peroxide
Child terms with annotated genes: cellular detoxification of hydrogen peroxide (1)
Aspect: biological process
Evidence codes: IBA biological aspect of ancestor; IEA electronic annotation; ISS sequence or structural similarity

Genes annotated directly (3):
- AQP1 (aquaporin 1): involved in, IEA; ISS
- OSER1 (oxidative stress responsive serine rich 1): involved in, IBA
- PPIF (peptidylprolyl isomerase F): involved in, IBA

Genes annotated directly: involved in, IEA (21):
RIPK1, IL6, EDN1, PPEF2, ZNF580, FABP1, RELA, MAP3K5, MAPK13, TRPA1, TNFAIP3, TRPM2, NFE2L2, ABL1, CYP1B1, FXN, HDAC6, RIPK3, NET1, SETX, ANKZF1

Further genes annotated to more specific terms (1):
CAT
